mating projection tip
Candida tropicalis MYA-3404, Gene Ontology annotations

The apex of the mating projection in unicellular fungi exposed to mating pheromone; site of polarized growth.

Identifier: GO:0043332
Parent terms: is a site of polarized growth; is a cell tip; part of mating projection
Aspect: cellular component
Evidence codes: IEA electronic annotation

Genes annotated directly (2):
- PRM1 (pheromone-regulated protein): located in, IEA
- MYO5 (myosin 5): located in, IEA
